Galleria mellonella: curated Gene Ontology annotations
Source: UniProt-GOA
Evidence codes: EXP inferred from experiment; IDA direct assay; ISS sequence or structural similarity; NAS non-traceable author statement

extracellular region (cellular component, GO:0005576)
- LOC113510063 (Phenoloxidase-activating factor 2): located in, EXP PMID:34443685
- LOC113516268 (Arylphorin): located in, EXP PMID:34443685
- P85210 (Cecropin-D-like peptide): located in, IDA PMID:17194500; located in, EXP PMID:11995991
- P85216 (Anionic antimicrobial peptide 2): located in, IDA PMID:17194500
- bgrp1 (Beta-1,3-glucan-binding protein 1): located in, EXP PMID:34443685
- crz (Pro-corazonin): located in, ISS
- P85214 (Proline-rich antimicrobial peptide 1): located in, IDA PMID:17194500; located in, EXP PMID:11995991
- C0HLY5 (Putative serine protease): located in, EXP PMID:34443685
- C0HKF3 (Apolipophorin-1): located in, IDA (has target end location hemolymph) PMID:29289504
- Q6UEH6 (Phenoloxidase subunit 2): located in, EXP PMID:34443685
- C0HKF4 (Apolipophorin 2): located in, IDA (has target end location hemolymph) PMID:29289504
- Q68YP1 (Apolipophorin): located in, EXP PMID:34443685
- P85213 (Defensin): located in, IDA PMID:14728668; located in, IDA PMID:17194500; located in, EXP PMID:34443685
- P85215 (Defensin-like peptide): located in, IDA PMID:17194500
- C0HLY6 (Beta-1,3-glucan-binding protein 2): located in, EXP PMID:34443685
- P85211 (Lebocin-like anionic peptide 1): located in, IDA PMID:17194500
- LOC113514368 (Cecropin): located in, ISS
- P80703 (Apolipophorin-3): located in, IDA (has target end location hemolymph) PMID:29289504; located in, IDA PMID:17194500
- IMPI (Inducible metalloproteinase inhibitor protein): located in, IDA PMID:9738891
- P85212 (Proline-rich antimicrobial peptide 2): located in, IDA PMID:17194500

mitochondrial inner membrane (cellular component, GO:0005743)
- COII (Cytochrome c oxidase subunit 2): located in, ISS

cytochrome-c oxidase activity (molecular function, GO:0004129)
- COII: enables, ISS

metalloendopeptidase inhibitor activity (molecular function, GO:0008191)
- IMPI: enables, IDA PMID:15115439

neuropeptide hormone activity (molecular function, GO:0005184)
- crz: enables, ISS

tyrosinase activity (molecular function, GO:0004503)
- Q6UEH6: enables, ISS

anatomical structure morphogenesis (biological process, GO:0009653)
- IMPI: involved in, NAS PMID:15115439

defense response to Gram-negative bacterium (biological process, GO:0050829)
- P85210: involved in, IDA PMID:17194500

defense response to Gram-positive bacterium (biological process, GO:0050830)
- P85210: involved in, IDA PMID:17194500
- P85216: involved in, IDA PMID:17194500
- P85214: involved in, IDA PMID:17194500
- P85215: involved in, IDA PMID:17194500
- P85211: involved in, IDA PMID:17194500
- P80703: involved in, IDA PMID:17194500
- P85212: involved in, IDA PMID:17194500

defense response to fungus (biological process, GO:0050832)
- P85210: involved in, IDA PMID:17194500
- P85216: involved in, IDA PMID:17194500
- P85214: involved in, IDA PMID:17194500
- P85213: involved in, IDA PMID:17194500
- P85215: involved in, IDA PMID:17194500
- P85211: involved in, IDA PMID:17194500

extracellular matrix organization (biological process, GO:0030198)
- IMPI: involved in, NAS PMID:15115439

innate immune response (biological process, GO:0045087)
- P85210: involved in, IDA PMID:17194500
- P85216: involved in, IDA PMID:17194500
- P85214: involved in, IDA PMID:17194500
- P85213: involved in, IDA PMID:17194500
- P85215: involved in, IDA PMID:17194500
- P85211: involved in, IDA PMID:17194500
- P80703: involved in, IDA PMID:17194500
- P85212: involved in, IDA PMID:17194500

positive regulation of heart contraction (biological process, GO:0045823)
- crz: involved in, ISS

wound healing (biological process, GO:0042060)
- IMPI: involved in, NAS PMID:15115439
